# response to muscle activity involved in regulation of muscle adaptation

Organism: Rattus norvegicus
Source: Gene Ontology annotations
Aspect: biological process
Evidence codes: IDA direct assay; IMP mutant phenotype; ISO sequence orthology

Any process that results in a change in state or activity of a cell or an organism (in terms of movement, secretion, enzyme production, gene expression, etc.) as a result of a muscle activity stimulus. This process occurs as part of the regulation of muscle adaptation.

Genes annotated directly (7):
- Selenon (selenoprotein N): acts upstream of or within, ISO
- Il10ra (interleukin 10 receptor subunit alpha): involved in, IMP PMID:28628078
- Agt (angiotensinogen): involved in, IMP PMID:8252633
- Srl (sarcalumenin): acts upstream of or within, ISO
- Myog (myogenin): involved in, IDA PMID:14751541
- Prkag3 (protein kinase AMP-activated non-catalytic subunit gamma 3): acts upstream of or within, ISO
- Il10 (interleukin 10): involved in, IMP PMID:28628078

Identifier: GO:0014873
Synonyms: response to fatigue
Parent terms: is a response to muscle activity; part of regulation of muscle adaptation
